Phenotype: Enlargement of the costochondral junction
Species: Homo sapiens
Database: Human Phenotype Ontology gene annotations
Description: Abnormally increased size of the costochondral junctions, which are located between the distal part of the ribs and the costal cartilages, which are bars of hyaline cartilage that connect the ribs to the sternum.
Identifier: HP:0000920
Synonyms: Costochondral thickening; Enlarged costochondral junctions; Prominent costochondral junction; Wide costochondral junctions; Widened costochondral junction
Parent terms: is a Abnormality of the costochondral junction

Genes with this phenotype in their diseases (10):
- CYP27B1 (cytochrome P450 family 27 subfamily B member 1): vitamin D-dependent rickets, type 1A (OMIM:264700); Hypocalcemic vitamin D-dependent rickets (ORPHA:289157, very frequent)
- CYP2R1 (cytochrome P450 family 2 subfamily R member 1): vitamin D hydroxylation-deficient rickets, type 1B (OMIM:600081); Hypocalcemic vitamin D-dependent rickets (ORPHA:289157, very frequent)
- DNAJC21 (DnaJ heat shock protein family (Hsp40) member C21): Shwachman-Diamond syndrome 1 (OMIM:260400)
- DYM (dymeclin): Dyggve-Melchior-Clausen disease (OMIM:223800)
- NOG (noggin): multiple synostoses syndrome 1 (OMIM:186500)
- PHEX (phosphate regulating endopeptidase X-linked): X-linked hypophosphatemia (ORPHA:89936, occasional)
- PRKG2 (protein kinase cGMP-dependent 2): acromesomelic dysplasia 4 (OMIM:619636, 1/2)
- SBDS (SBDS ribosome maturation factor): Shwachman-Diamond syndrome 1 (OMIM:260400)
- SLC34A3 (solute carrier family 34 member 3): hereditary hypophosphatemic rickets with hypercalciuria (OMIM:241530)
- SRP54 (signal recognition particle 54): Shwachman-Diamond syndrome 1 (OMIM:260400)
